# regulation of zinc ion transport

Organism: Gallus gallus
Source: Gene Ontology annotations
Aspect: biological process
Evidence codes: IEA electronic annotation

Any process that modulates the frequency, rate or extent of the directed movement of zinc ions (Zn2+) into, out of or within a cell, or between cells, by means of some agent such as a transporter or pore.

Genes annotated directly (1):
- SLC30A6 (solute carrier family 30 member 6): involved in, IEA

Further genes annotated to more specific terms (1):
SLC30A1

Identifier: GO:0071579
Parent terms: is a regulation of metal ion transport
Regulates: regulates zinc ion transport
Child terms with annotated genes: regulation of zinc ion transmembrane transport (1); negative regulation of zinc ion transport (1)
